Organism: Homo sapiens
Source: Gene Ontology annotations
Aspect: biological process
Evidence codes: IDA direct assay; IEA electronic annotation; TAS traceable author statement

Genes annotated directly (5):
- CYP1A2 (cytochrome P450 family 1 subfamily A member 2): involved in, TAS
- CYP2A13 (cytochrome P450 family 2 subfamily A member 13): involved in, TAS
- CYP2W1 (cytochrome P450 family 2 subfamily W member 1): involved in, IDA PMID:16551781; IEA
- CYP3A4 (cytochrome P450 family 3 subfamily A member 4): involved in, TAS; IEA
- CYP3A5 (cytochrome P450 family 3 subfamily A member 5): involved in, TAS; IEA

Further genes annotated to more specific terms (5):
AKR7A3 NFE2L2 AKR7L AKR7A2 GSTA5

GO term: aflatoxin metabolic process
The chemical reactions and pathways involving aflatoxin, a fungal metabolite found as a contaminant in moldy grains that induces liver cancer. Aflatoxin induces a G to T transversion at codon 249 of p53, leading to its inactivation. Aflatoxin is converted to a chemical carcinogen by P450.
Identifier: GO:0046222
Synonyms: aflatoxin metabolism
Parent terms: is a mycotoxin metabolic process
Child terms with annotated genes: aflatoxin catabolic process (5)
